GOBP__DE_NOVO_PYRIMIDINE_NUCLEOBASE_BIOSYNTHETIC_PROCESS
Homo sapiens, MSigDB 2026.2.Hs, GO biological process

'de novo' pyrimidine nucleobase biosynthetic process

Exact source: GO:0006207

Members (10):
CAD, CMPK1, CPS1, DHFR, DHFRP1, DHODH, MTOR, SHMT1, TYMS, UMPS
